# midostaurin

Organism: Homo sapiens
Source: DrugCentral

Targets (205):
- AAK1: pKd 7.32; kinase
- ABL1: pKd 6.1; kinase
- AKT1: pKd 6.02; kinase
- AKT2: pKd 6.11; kinase
- AKT3: pKd 5.36; kinase
- ALK: pKd 6.57; kinase
- AURKA: pIC50 7.1; kinase
- AURKB: pKd 7.21; kinase
- AURKC: pKd 6.77; kinase
- AXL: pKd 6.21; kinase
- BLK: pKd 6.3; kinase
- BMP2K: pKd 6.66; kinase
- BRSK1: pKd 5.92; kinase
- BRSK2: pKd 6.19; kinase
- CAMK1: pKd 5.7; kinase
- CAMK1D: pKd 6.17; kinase
- CAMK1G: pKd 5.75; kinase
- CAMK2A: pKd 7.7; kinase
- CAMK2B (calcium/calmodulin dependent protein kinase II beta): pKd 6.68; kinase
- CAMK2D: pKd 7.44; kinase
- CAMK2G: pKd 6.85; kinase
- CAMKK1: pKd 6.89; kinase
- CAMKK2 (calcium/calmodulin dependent protein kinase kinase 2): pKd 7.14; kinase
- CDK19: pKd 5.14; kinase
- CHEK1: pKd 5.89; kinase
- CHUK: pKd 5.42; kinase
- CILK1: pKd 5.23; kinase
- CLK1 (CDC like kinase 1): pKd 6.46; kinase
- CLK2: pKd 6.07; kinase
- CLK3: pKd 5.44; kinase
- CLK4: pKd 6.39; kinase
- CSF1R (colony stimulating factor 1 receptor): pIC50 6.85; kinase
- CSK: pKd 5.06; kinase
- CSNK2A1: pKd 6.6; kinase
- DAPK1: pKd 5.33; kinase
- DAPK2: pKd 6.05; kinase
- DAPK3: pKd 5.75; kinase
- DDR1: pKd 5.14; kinase
- DMPK: pKd 5.42; kinase
- DSTYK: pKd 5.33; kinase
- DYRK1A (dual specificity tyrosine phosphorylation regulated kinase 1A): pKd 7; kinase
- DYRK1B: pKd 6.48; kinase
- EGFR (epidermal growth factor receptor): pKd 8.06; kinase
- EIF2AK2: pKd 5.16; kinase
- EIF2AK4 (eukaryotic translation initiation factor 2 alpha kinase 4): pKd 7.41; kinase
- EPHB6: pKd 5.51; kinase
- ERBB4: pKd 5.51; kinase
- ERN1: pKd 5.64; kinase
- FER: pKd 5.92; kinase
- FGFR1: pKd 5.8; kinase
- FGFR2: pKd 5.62; kinase
- FGFR3: pKd 5.77; kinase
- FGR: pKd 6.14; kinase
- FLT1: pKd 6.35; kinase
- FLT3: inhibitor; mechanism of action; pKd 7.96; kinase
- FLT4: pKd 6.17; kinase
- FRK: pKd 5.62; kinase
- FYN: pKd 5.68; kinase
- GAK: pKd 6.42; kinase
- GRK1: pKd 7.07; kinase
- GRK4: pKd 6.96; kinase
- GRK7: pKd 7.32; kinase
- GSK3A: pKd 5.6; kinase
- GSK3B (glycogen synthase kinase 3 beta): pKd 5.75; kinase
- HCK: pKd 6.14; kinase
- HIPK2 (homeodomain interacting protein kinase 2): pKd 5.51; kinase
- HIPK3: pKd 5.64; kinase
- HIPK4 (homeodomain interacting protein kinase 4): pKd 6.02; kinase
- HUNK: pKd 6.62; kinase
- IKBKB: pKd 5.2; kinase
- IKBKE: pKd 6.8; kinase
- IRAK3: pKd 6.75; kinase
- JAK1: pKd 6.17; kinase
- JAK2: pKd 7.03; kinase
- JAK3: pKd 7.92; kinase
- KDR: pIC50 6.6; kinase
- KIT: pKd 8.11; kinase
- LATS1: pKd 5.96; kinase
- LATS2: pKd 5.66; kinase
- LCK: pKd 6.55; kinase
- LRRK2: pKd 6.75; kinase
- LTK: pKd 5.52; kinase
- LYN: pKd 5.38; kinase
- MAP2K3: pKd 5.28; kinase
- MAP2K4: pKd 5.32; kinase
- MAP2K6: pKd 5.19; kinase
- MAP3K10: pKd 6.1; kinase
- MAP3K11: pKd 7.77; kinase
- MAP3K13: pKd 5.55; kinase
- MAP3K19: pKd 7.82; kinase
- MAP3K2: pKd 6.85; kinase
- MAP3K3: pKd 6.68; kinase
- MAP3K7: pKd 6.89; kinase
- MAP3K9: pKd 7.82; kinase
- MAP4K1: pKd 5.68; kinase
- MAP4K2 (mitogen-activated protein kinase kinase kinase kinase 2): pKd 5.6; kinase
- MAP4K3: pKd 6.92; kinase
- MAP4K4: pKd 6.19; kinase
- MAP4K5 (mitogen-activated protein kinase kinase kinase kinase 5): pKd 5.96; kinase
- MAPK10: pKd 5.44; kinase
- MAPK8: pKd 5.36; kinase
- MAPK9: pKd 5.3; kinase
- MARK1 (microtubule affinity regulating kinase 1): pKd 6.77; kinase
- MARK2: pKd 7; kinase
- MARK3: pKd 7.68; kinase
- MARK4: pKd 6.43; kinase
- MAST1: pKd 6.72; kinase
- MELK: pKd 6.55; kinase
- MERTK: pKd 5.54; kinase
- MET: pKd 6.25; kinase
- MINK1: pKd 6.77; kinase
- MKNK2: pKd 6.02; kinase
- MYLK: pKd 6.66; kinase
- MYLK3: pKd 5.64; kinase
- MYLK4: pKd 6.19; kinase
- NTRK1: pKd 6.42; kinase
- NTRK2: pKd 6.51; kinase
- NTRK3: pKd 5.77; kinase
- NUAK1: pKd 7.39; kinase
- NUAK2: pKd 7.2; kinase
- PAK1: pKd 5.7; kinase
- PAK2: pKd 5.68; kinase
- PAK3: pKd 6.75; kinase
- PDGFRA: pKd 6.75; kinase
- PDGFRB: pKd 6.96; kinase
- PDPK1: pKd 6.96; kinase
- PHKG1: pKd 6.72; kinase
- PHKG2: pKd 6.05; kinase
- PIK3C2B: pKd 5.85; kinase
- PIK3C2G: pKd 6.24; kinase
- PIK3CA: pKd 5.96; kinase
- PIM1: pKd 6.25; kinase
- PIM2: pKd 5.51; kinase
- PIM3: pKd 6.25; kinase
- PIP4K2B: pKd 6.57; kinase
- PIP5K1A: pKd 6.51; kinase
- PKN1: pKd 8.03; kinase
- PKN2: pKd 7.82; kinase
- PLK4: pKd 7.18; kinase
- PRKAA1: pKd 6.75; kinase
- PRKAA2: pKd 6.34; kinase
- PRKACA: pKd 6.14; kinase
- PRKACB: pKd 6.62; kinase
- PRKCA: pKd 6.14; kinase
- PRKCD: pKd 6.5; kinase
- PRKCE (protein kinase C epsilon): pKd 6.27; kinase
- PRKCH: pKd 6.54; kinase
- PRKCQ: pKd 6.04; kinase
- PRKD2: pKd 5.2; kinase
- PRKD3: pKd 5.5; kinase
- PRKG1: pKd 6.6; kinase
- PRKG2: pKd 7.13; kinase
- PRKX: pKd 6.02; kinase
- PRP4K: pKd 7.26; kinase
- PRPF4: pKd 7.26; nuclear other
- PTK2B: pKd 6.18; kinase
- RET: pKd 7.7; kinase
- RIOK1: pKd 5.92; kinase
- RIOK2: pKd 7.01; kinase
- RIOK3: pKd 6.38; kinase
- ROCK1: pKd 5.11; kinase
- ROCK2: pKd 5.64; kinase
- ROS1: pKd 6.37; kinase
- RPS6KA1: pKd 6.59; kinase
- RPS6KA2: pKd 6.62; kinase
- RPS6KA3: pKd 6.13; kinase
- RPS6KA4: pKd 6.59; kinase
- RPS6KA5: pKd 6.62; kinase
- RPS6KA6: pKd 5.82; kinase
- RPS6KB1 (ribosomal protein S6 kinase B1): pKd 5.89; kinase
- SGK3: pKd 5.85; kinase
- SIK1: pKd 6.8; kinase
- SIK2: pKd 6.25; kinase
- SIK3: pKd 7.01; kinase
- SLK: pKd 6.66; kinase
- SRC: pKd 5.92; kinase
- SRPK1: pKd 7.38; kinase
- SRPK2: pKd 6.48; kinase
- SRPK3: pKd 7.1; kinase
- STK10: pKd 6.23; kinase
- STK11: pKd 6.46; kinase
- STK16: pKd 6.55; kinase
- STK17A: pKd 5.72; kinase
- STK17B: pKd 5.33; kinase
- STK25: pKd 5.75; kinase
- STK3: pKd 7.4; kinase
- STK32A: pKd 5.62; kinase
- STK33: pKd 6.72; kinase
- STK4: pKd 7.77; kinase
- SYK: pKd 7.06; kinase
- TBK1: pKd 8.03; kinase
- TEK: pKd 5.72; kinase
- TIE1: pKd 5.85; kinase
- TNIK: pKd 5.8; kinase
- TNK1: pKd 7.08; kinase
- TNK2: pKd 6.92; kinase
- TNKS2: pKd 6.92; enzyme
- TSSK1B: pKd 5.32; kinase
- TTK: pKd 6.46; kinase
- TYK2: pKd 6.6; kinase
- TYRO3: pKd 7.06; kinase
- ULK3 (unc-51 like kinase 3): pKd 5.89; kinase
- WEE1: pKd 5.34; kinase
- YES1: pKd 6.02; kinase
- ZAP70: pKd 5.59; kinase
